GO term: GDP-L-fucose synthase activity
Species: Arabidopsis thaliana
Database: Gene Ontology annotations
Description: Catalysis of the reaction: GDP-L-fucose + NAD+ = GDP-4-dehydro-6-deoxy-D-mannose + NADH + H+.
Identifier: GO:0050577
Parent terms: is a oxidoreductase activity, acting on the CH-OH group of donors, NAD or NADP as acceptor
Aspect: molecular function
Evidence codes: IBA biological aspect of ancestor; IDA direct assay; IEA electronic annotation

Genes annotated directly (2):
- GER2: enables, IEA; IBA
- GER1: enables, IDA PMID:10758496; IEA; IBA
